Organism: Saccharomyces cerevisiae S288C
Source: Gene Ontology annotations
Aspect: molecular function
Evidence codes: IBA biological aspect of ancestor; IDA direct assay; IEA electronic annotation; IMP mutant phenotype; IPI physical interaction

Genes annotated directly (16):
- FUN12: enables, IDA (has input TIF11) PMID:10982835
- GCD11: enables, IDA PMID:22683627
- GCD6: enables, IEA; IBA
- GCN1 (Gcn1p): enables, IPI with GCN20 PMID:9234705
- GCN2 (serine/threonine-protein kinase GCN2): enables, IPI with TIF11 PMID:21849502
- GCN20 (putative AAA family ATPase GCN20): enables, IPI with GCN1 PMID:9234705
- GLE1 (nucleoporin GLE1): enables, IPI with TIF35 (has input TIF35) PMID:18724935; IPI with PRT1 (has input PRT1) PMID:18724935; IBA
- NIP1: enables, IDA PMID:15145951; IPI with SUI1 (has input SUI1) PMID:15145951; IEA
- PRT1: enables, IEA
- RPB4 (DNA-directed RNA polymerase II subunit RPB4): enables, IPI with NIP1 (has input NIP1) PMID:21074047; IBA
- RPB7 (DNA-directed RNA polymerase II subunit RPB7): enables, IPI with NIP1 (has input NIP1) PMID:21074047
- SUI1: enables, IDA PMID:12861028; IPI with TIF4632 (has input TIF4632) PMID:12861028; IDA PMID:15145951; IPI with NIP1 (has input NIP1) PMID:15145951; 3 more
- SUI3: enables, IDA PMID:15145951; IPI with SUI1 (has input SUI1) PMID:15145951; IDA PMID:22683627; IPI with GCD11 (has input GCD11) PMID:22683627; 4 more
- TIF11: enables, IDA PMID:10982835; IDA (has input TIF5) PMID:16380131
- TIF4632: enables, IDA PMID:12861028; IMP PMID:22851688; IPI with SUI1 (has input SUI1) PMID:22851688; IPI with TIF5 (has input TIF5) PMID:22851688
- TIF5: enables, IDA PMID:15145951; IPI with SUI1 (has input SUI1) PMID:15145951; IDA (has input TIF11) PMID:16380131; IDA PMID:22683627; 1 more

Further genes annotated to more specific terms (12):
CAF20, DED1, EAP1, IMT1, IMT2, IMT3, IMT4, NPL3, SBP1, SCD6, XRN1, YNCC0008W

GO term: translation initiation factor binding
Binding to a translation initiation factor, any polypeptide factor involved in the initiation of ribosome-mediated translation.
Identifier: GO:0031369
Parent terms: is a protein binding
Child terms with annotated genes: eukaryotic initiation factor 4E binding (2); eukaryotic initiation factor 4G binding (5); eukaryotic initiation factor eIF2 binding (6)
